# thiosulfate-thiol sulfurtransferase activity

Organism: Danio rerio
Source: Gene Ontology annotations
Aspect: molecular function
Evidence codes: IEA electronic annotation

Catalysis of the reaction: thiosulfate + 2 glutathione = glutathione disulfide + hydrogen sulfide + sulfite + 2 H+.

Genes annotated directly (1):
- tstd1 (thiosulfate sulfurtransferase like domain containing 1): enables, IEA

Identifier: GO:0050337
Synonyms: thiosulphate-thiol sulphurtransferase activity
Parent terms: is a sulfurtransferase activity
